microRNA set: Hook3
Species: Mus musculus
Database: miEAA, miRTarBase mature

microRNAs (12):
mmu-miR-10a-5p, mmu-miR-10b-5p, mmu-miR-181a-5p, mmu-miR-3067-5p, mmu-miR-329-3p, mmu-miR-342-3p, mmu-miR-362-3p, mmu-miR-377-3p, mmu-miR-466f-3p, mmu-miR-466i-3p, mmu-miR-466m-3p, mmu-miR-466o-3p
